# GO0042423 catecholamine biosynthetic process

Organism: Mus musculus
Source: miEAA, miRWalk GO mature

microRNAs (2):
- mmu-miR-122-5p
- mmu-miR-124-3p
